Organism: Rattus norvegicus
Source: Rat Genome Database disease ontology annotations
Evidence codes: IEP expression pattern; ISO sequence orthology

Genes annotated directly (9):
- Ambp (alpha-1-microglobulin/bikunin precursor): IEP PMID:15533056; ISO PMID:16622176
- Bglap (bone gamma-carboxyglutamate protein): ISO PMID:21908029
- Casr (calcium-sensing receptor): ISO PMID:17018660; ISO PMID:20602573; ISO PMID:21966463 | susceptibility, ISO PMID:21183554
- Cat (catalase): ISO PMID:21557843
- F2 (coagulation factor II, thrombin): IEP PMID:16981243
- Fn1 (fibronectin 1): IEP PMID:11025758; ISO PMID:19616291
- Il1rn (interleukin 1 receptor antagonist): ISO PMID:17258699
- Pth (parathyroid hormone): ISO PMID:23470222
- Slc34a3 (solute carrier family 34 member 3): ISO from ClinVar PMID:24176905

Further genes annotated to more specific terms (29):
Cd44, Sod1, Slc25a25, Spp1, Adamts2, Ephb4, Slc3a1, Kcnj1, Gstp1, Ifng, Ca2, Atrx, Agxt, Nherf1, Clcn5, Aire, Col2a1, Col4a4, Mpo, Trpm7, Slc26a1, Pomc, Cldn14, Slc5a2, Slc34a1,
Mgp, Hoga1, Abcc6, Oxgr1

Disease: calcium oxalate nephrolithiasis
A nephrolithiasis that is characterized by characterized by stones composed of calcium oxalate and that has material basis in compound heterozygous mutation in the SLC26A1 gene on chromosome 4p16.
Identifier: DOID:0080652
Synonyms: calcium oxalate urolithiasis; CAON
Parent terms: is a nephrolithiasis
Child terms with annotated genes: hypophosphatemic nephrolithiasis/osteoporosis (3); X-linked nephrolithiasis type I (1); Calcium Oxalate Nephrolithiasis 1 (1); Kidney Calculi (29); Calcium Oxalate Nephrolithiasis 2 with Nephrocalcinosis (1)
